# hereditary spastic paraplegia 17

Organism: Danio rerio
Source: Alliance of Genome Resources disease annotations
Evidence codes: IEA electronic annotation

A hereditary spastic paraplegia that has material basis in mutation in the BSCL2 gene on chromosome 11q12.

Associated genes (2):
- bscl2 (BSCL2 lipid droplet biogenesis associated, seipin): implicated via orthology, IEA based on BSCL2 (Hsa)
- bscl2l (BSCL2 lipid droplet biogenesis associated, seipin, like): implicated via orthology, IEA based on BSCL2 (Hsa)

Identifier: DOID:0110770
Synonyms: autosomal dominant spastic paraplegia 17; autosomal dominant spastic paraplegia type 17; Silver spastic paraplegia syndrome; Silver syndrome; spastic paraplegia 17; spastic paraplegia-amyotrophy of hands and feet
Parent terms: is a autosomal dominant disease; is a hereditary spastic paraplegia
